Organism: Homo sapiens
Source: Gene Ontology annotations
Aspect: biological process
Evidence codes: IBA biological aspect of ancestor; IDA direct assay; IEA electronic annotation; ISS sequence or structural similarity

Genes annotated directly (7):
- P2RX4 (purinergic receptor P2X 4): involved in, ISS PMID:17785580
- PER1 (period circadian regulator 1): involved in, ISS; IEA
- SIK1 (salt inducible kinase 1): involved in, ISS; IEA
- SCN1B: involved in, IEA
- YWHAH (tyrosine 3-monooxygenase/tryptophan 5-monooxygenase activation protein eta): involved in, IDA PMID:16728661
- SPTBN4 (spectrin beta, non-erythrocytic 4): acts upstream of or within, ISS
- P2RX7 (purinergic receptor P2X 7): involved in, ISS PMID:17785580

Genes annotated directly: involved in, ISS (4):
ATP1A1, DRD2, NOS1, WNK1

Genes annotated directly: involved in, IBA (4):
NKAIN1, NKAIN2, NKAIN3, NKAIN4

Further genes annotated to more specific terms (52):
- WNK4 (WNK lysine deficient protein kinase 4)
- SNTA1 (syntrophin alpha 1)
- SCN3B
- PTPN3 (protein tyrosine phosphatase non-receptor type 3)
- PRKCE (protein kinase C epsilon)
- OSR1 (odd-skipped related transcription factor 1)
- FXYD2
- DMD (dystrophin)
- FGF13 (fibroblast growth factor 13)
- FXYD6P3
- FXYD1
- SCN5A
- SCN2B
- PKP2 (plakophilin 2)
- PRSS8 (serine protease 8)
- ATP1B2 (ATPase Na+/K+ transporting subunit beta 2)
- CAV3 (caveolin 3)
- ATP1B3 (ATPase Na+/K+ transporting subunit beta 3)
- ATP2B4 (ATPase plasma membrane Ca2+ transporting 4)
- STK39 (serine/threonine kinase 39)
- NKX2-5 (NK2 homeobox 5)
- CAMK2D (calcium/calmodulin dependent protein kinase II delta)
- DLG1 (discs large MAGUK scaffold protein 1)
- RANGRF (RAN guanine nucleotide release factor)
- CHP1 (calcineurin like EF-hand protein 1)
- FXYD7
- FXYD6
- MIR24-1 (microRNA 24-1)
- COMMD1 (copper metabolism domain containing 1)
- CNKSR3 (CNKSR family member 3)
- FXYD3
- UTRN (utrophin)
- MIR192 (microRNA 192)
- NEDD4 (NEDD4 E3 ubiquitin protein ligase)
- BPIFA1 (BPI fold containing family A member 1)
- FXYD5
- WNK2 (WNK lysine deficient protein kinase 2)
- AHCYL1 (adenosylhomocysteinase like 1)
- MIR448 (microRNA 448)
- ATP1B1 (ATPase Na+/K+ transporting subunit beta 1)
- FGF12 (fibroblast growth factor 12)
- NEDD4L (NEDD4 like E3 ubiquitin protein ligase)
- ANK3 (ankyrin 3)
- SLMAP (sarcolemma associated protein)
- SCN4B
- PCSK9 (proprotein convertase subtilisin/kexin type 9)
- TESC (tescalcin)
- WNK3 (WNK lysine deficient protein kinase 3)
- AGT (angiotensinogen)
- ACTN4 (actinin alpha 4)
- FXYD4
- GPD1L (glycerol-3-phosphate dehydrogenase 1 like)

GO term: regulation of sodium ion transport
Any process that modulates the frequency, rate or extent of the directed movement of sodium ions (Na+) into, out of or within a cell, or between cells, by means of some agent such as a transporter or pore.
Identifier: GO:0002028
Synonyms: regulation of Na+ transport; regulation of sodium transport
Parent terms: is a regulation of metal ion transport
Regulates: regulates sodium ion transport
Child terms with annotated genes: positive regulation of sodium ion transport (31); negative regulation of sodium ion transport (14); regulation of sodium ion transmembrane transport (43)
